Relations of Homo sapiens SYT10 in curated interaction databases, through Pathway Commons

SYT10 interacts with BOP1 (BioGRID) [PMID 25825154]; CIT (BioGRID) [PMID 31586073]; SYT3 (IntAct/BioGRID) [PMID 28514442, 33961781]; SYT6 (IntAct/BioGRID) [PMID 26186194, 28514442, 33961781].